Organism: Mus musculus
Source: Alliance of Genome Resources curated wild-type expression
Aspect: anatomical structure

Genes expressed here (5):
- Atp1b1 (ATPase, Na+/K+ transporting, beta 1 polypeptide): (TS23, RNA in situ) PMID:21267068
- Map3k7 (mitogen-activated protein kinase kinase kinase 7): (TS23, immunohistochemistry) PMID:12711537
- Smad3 (SMAD family member 3): (TS20, RNA in situ) PMID:11231077
- Spry2 (sprouty RTK signaling antagonist 2): (TS23, RNA in situ) PMID:11960706
- Syt1 (synaptotagmin I): (TS23, RNA in situ) PMID:21267068

Structure: duodenum caudal part epithelium
Identifier: EMAPA:17196
Parent terms: is a midgut epithelium; part of duodenum caudal part; part of duodenum epithelium; part of duodenum caudal part mucosa
